Organism: Homo sapiens
Source: Harmonizome dataset HMDB Metabolites of Enzymes
Set type: metabolite
Association: protein-metabolite associations by manual literature curation
Measurement: association by literature curation

Genes (34):
APOA1, APOA4, APOA5, APOB, APOC3, APOE, CD36, CEL, CES1, CETP, CPT1A, CPT1B, CPT2, DGAT1, DGAT2, LIPA, LIPC, LIPE, LIPF, LIPG, LPL, MGLL, MOGAT1, MOGAT2, MOGAT3,
MTTP, P4HB, PLB1, PNLIP, PNLIPRP1, PNLIPRP2, PNPLA3, PNPLA4, SLC27A1

Gene set: TG(18:3(6Z,9Z,12Z)/20:4(8Z,11Z,14Z,17Z)/o-18:0)
Link: http://www.hmdb.ca/metabolites/HMDB53208
